Organism: Homo sapiens
Source: Human Phenotype Ontology gene annotations

Genes with this phenotype in their diseases (5):
- FLNB (filamin B): Boomerang dysplasia (ORPHA:1263, very frequent)
- GDF5 (growth differentiation factor 5): Acromesomelic dysplasia, Hunter-Thompson type (ORPHA:968, very frequent); acromesomelic dysplasia, Hunter-Thompson type (OMIM:201250)
- LBR (lamin B receptor): Greenberg dysplasia (OMIM:215140, 1/1); Greenberg dysplasia (ORPHA:1426, very frequent)
- NSMCE2 (NSE2 SUMO ligase component of SMC5/6 complex): Microcephalic primordial dwarfism-insulin resistance syndrome (ORPHA:436182, very frequent)
- XRCC4 (X-ray repair cross complementing 4): Microcephalic primordial dwarfism-insulin resistance syndrome (ORPHA:436182, very frequent)

Phenotype: Severe short-limb dwarfism
Identifier: HP:0008890
Parent terms: is a Disproportionate short-limb short stature
